response to interleukin-17 (GO:0097396)
Mus musculus, miEAA, GO Annotations indirect mature

microRNAs (5):
mmu-miR-327 mmu-miR-124-3p mmu-miR-539-5p mmu-miR-706 mmu-miR-340-5p
